Compound: N-L-Valine-pyrrolidide
Species: Homo sapiens
Database: Probes & Drugs

Targets (4):
- DPP IV: biochemical pActivity 4.54
- DPP4 (dipeptidyl peptidase 4): inhibitor; biochemical pActivity 5.46
- DPP8 (dipeptidyl peptidase 8): biochemical pActivity 5.28
- DPP9 (dipeptidyl peptidase 9): biochemical pActivity 4.95
